Relations of Homo sapiens SOST in MSigDB transcription factor motif sets, through Pathway Commons

SOST has its expression controlled by CBFA2T2; CBFA2T3; ELK1; ETS1; FOXO4; GABPA; GABPB2; HNF1A; HOXA9; IL10; JUN; MEIS1; MYOD1; MYOG; NFE2L2; NHLH1; PCBP1; POU2F1; REPIN1; RUNX1; SPI1; TCF3; TEAD1; TFAP4; TGIF1.
SOST has its expression controlled by ZEB1.